Organism: Gallus gallus
Source: Gene Ontology annotations
Aspect: molecular function
Evidence codes: IBA biological aspect of ancestor; IEA electronic annotation; IMP mutant phenotype

Genes annotated directly (5):
- PRIMPOL: enables, IMP PMID:30478192; IBA; IEA
- POLRMT: enables, IEA; IBA
- PRIM1 (primase (DNA) subunit 1): enables, IEA; IBA
- PRIM2 (primase (DNA) subunit 2): contributes to, IEA
- POLR1D: contributes to, IBA

Genes annotated directly: enables, IEA (6):
- POLR2A
- POLR2B
- POLR2H
- POLR2J
- POLR2K
- POLR3H

Genes annotated directly: contributes to, IBA | enables, IEA (11):
POLR1B, POLR3K, POLR1A, POLR3A, POLR3B, POLR1C, POLR2C, POLR2L, POLR2I, POLR2F, POLR2E

GO term: DNA-directed RNA polymerase activity
Catalysis of the reaction: nucleoside triphosphate + RNA(n) = diphosphate + RNA(n+1). Utilizes a DNA template, i.e. the catalysis of DNA-template-directed extension of the 3'-end of an RNA strand by one nucleotide at a time. Can initiate a chain 'de novo'.
Identifier: GO:0003899
Parent terms: is a 5'-3' RNA polymerase activity
